Organism: Mus musculus
Source: Gene Ontology annotations
Aspect: molecular function
Evidence codes: IBA biological aspect of ancestor; IEA electronic annotation

Genes annotated directly (2):
- Clcn3 (chloride channel, voltage-sensitive 3): enables, IEA
- Clcn7 (chloride channel, voltage-sensitive 7): enables, IEA; IBA

GO term: chloride:proton antiporter activity
Enables the transfer of a solute or solutes from one side of a membrane to the other according to the reaction: chloride(out) + proton(in) = chloride(in) + proton(out).
Identifier: GO:0062158
Parent terms: is a solute:inorganic anion antiporter activity; is a proton transmembrane transporter activity; is a chloride transmembrane transporter activity
